Organism: Homo sapiens
Source: miEAA, miRTarBase mature

microRNAs (2):
- hsa-miR-335-5p
- hsa-miR-193b-3p

microRNA set: PRPF40B
